Dacryoadenitis
Homo sapiens, Harmonizome dataset DISEASES Text-mining Gene-Disease Association Evidence Scores 2025

Set type: disease
Association: gene-disease associations from automated text-mining of biomedical literature
Measurement: association by text-mining

Genes (101):
RAB3D, CD4, AQP5, IFNG, CTSS, SSB, TRIM21, IL10, PRTN3, TNFSF13B, SPTAN1, IL17A, FOXP3, IL4, CD8A, H2BC21, LACRT, TNF, IL13, BPIFA2, IL1B, ANXA11, IL6, TGFB1, CXCR5,
CXCL13, CRP, ITGB2, NFKBIZ, IL2, PTPRC, FCRL3, SDC1, IL5, ACE, LTF, CD19, RO60, CA2, SLAMF7, LOC102723407, PIGR, KRT3, CXCR3, NCCRP1, IL1A, BCL6, CD5, CCL18, ITGAX,
CD68, MUC5AC, FASLG, AIRE, IL21, TLR7, TBX21, CTLA4, CST4, KLK13, FRMD4B, GZMA, CD80, CCL21, CCR6, MMP9, CCRL2, MPO, RAG1, RBBP4, HLA-DRB1, IFNA1, CD86, CA6, PRF1,
ITGAM, IL18, CCL19, RBP3, VIL1, CD27, TLR3, CXCL9, CLCN2, UBA1, ALB, IRF5, LCN1, ICOS, AQP1, AVIL, IL12A, TRIAP1, MPPED2, SLC25A40, EGF, CD38, STAT3, CD44, CD40,
ACE2
